Organism: Arabidopsis thaliana
Source: Gene Ontology annotations
Aspect: biological process
Evidence codes: IBA biological aspect of ancestor; IEP expression pattern; IGI genetic interaction; IMP mutant phenotype

Genes annotated directly (24):
- AGD5 (ARF-GAP domain 5): acts upstream of or within, IMP PMID:29253890
- AT2G45220 (Plant invertase/pectin methylesterase inhibitor superfamily): acts upstream of or within, IMP PMID:24367018
- AT3G48880 (RNI-like superfamily protein): acts upstream of or within, IMP PMID:29770510
- AT3G57750 (Protein kinase superfamily protein): acts upstream of or within, IMP PMID:24170858; IMP PMID:28652264
- AT4G02300 (Plant invertase/pectin methylesterase inhibitor superfamily): acts upstream of or within, IMP PMID:24367018 | involved in, IBA
- AT4G02320 (Plant invertase/pectin methylesterase inhibitor superfamily): involved in, IBA
- EDS1 (alpha/beta-Hydrolases superfamily protein): acts upstream of or within, IMP PMID:29253890
- EDS16 (ADC synthase superfamily protein): acts upstream of or within, IMP PMID:29253890
- GAE1 (UDP-D-glucuronate 4-epimerase 1): acts upstream of or within, IGI with GAE6 PMID:26813622
- GAE6 (UDP-D-glucuronate 4-epimerase 6): acts upstream of or within, IGI with GAE1 PMID:26813622
- HAE (Leucine-rich receptor-like protein kinase family protein): acts upstream of or within, IMP PMID:29253890
- HSL2 (HAESA-like 2): acts upstream of or within, IMP PMID:29253890
- IDA (Putative membrane lipoprotein): acts upstream of or within, IMP PMID:29253890
- PAD4 (alpha/beta-Hydrolases superfamily protein): acts upstream of or within, IMP PMID:29253890
- PAP5 (purple acid phosphatase 5): acts upstream of or within positive effect, IMP PMID:23890153
- PME3 (pectin methylesterase 3): acts upstream of or within, IMP PMID:24367018
- PME31 (pectin methylesterase 31): acts upstream of or within, IMP PMID:24367018
- PME44 (pectin methylesterase 44): acts upstream of or within, IMP PMID:24367018
- PPME1 (Pectin lyase-like superfamily protein): acts upstream of or within, IMP PMID:24367018
- PSB29 (photosystem II reaction center PSB29 protein): acts upstream of or within, IMP PMID:19915014
- SAG101 (senescence-associated gene 101): acts upstream of or within, IMP PMID:29253890
- TET8 (tetraspanin8): acts upstream of or within, IEP PMID:26417009
- UGT76B1 (UDP-Glycosyltransferase superfamily protein): acts upstream of or within, IMP
- ZAR1 (HOPZ-ACTIVATED RESISTANCE 1): acts upstream of or within, IMP PMID:20368970; IMP PMID:28652264

GO term: defense response to Gram-negative bacterium
Reactions triggered in response to the presence of a Gram-negative bacterium that act to protect the cell or organism.
Identifier: GO:0050829
Synonyms: defence response to Gram-negative bacteria; defence response to Gram-negative bacterium; defense response to Gram-negative bacteria
Parent terms: is a defense response to bacterium
